Phenotype: abnormal cilium motility
Species: Xenopus laevis
Database: Xenbase phenotype annotations
Description: Abnormal cilium movement.
Identifier: XPO:0141975

Genes whose perturbation gives this phenotype (6):
- gas2l2.L (growth arrest specific 2 like 2 L homeolog): morpholino injection PMID:30665704
- gas2l2.S (growth arrest specific 2 like 2 S homeolog): morpholino injection PMID:30665704
- kmt5b.L (lysine methyltransferase 5B L homeolog): morpholino injection PMID:37116939
- kmt5b.S (lysine methyltransferase 5B S homeolog): morpholino injection PMID:37116939
- kmt5c.L (lysine (K)-specific methyltransferase 5C L homeolog): morpholino injection PMID:37116939
- kmt5c.S (lysine (K)-specific methyltransferase 5C S homeolog): morpholino injection PMID:37116939
